Organism: Homo sapiens
Source: Orphanet rare diseases and associated genes

Associated genes (1):
- GBA1 (glucosylceramidase beta 1): disease-causing germline mutation(s), PMID:20301446

Disease: Gaucher disease type 3
Gaucher disease type 3 is the subacute neurological form of Gaucher disease (GD) characterized by progressive encephalopathy and associated with the systemic manifestations (organomegaly, bone involvement, cytopenia) of GD type 1.
Identifier: ORPHA:77261
Parent terms: is a Gaucher disease; is a Neurometabolic disease; is a Cerebral lipidosis with dementia; is a Sphingolipidosis with epilepsy; is a Rare genetic brainstem or cerebellar disorder with ophthalmic involvement as a major feature; is a Oculomotor apraxia; is a Rare hereditary disease with avascular necrosis; is a Secondary interstitial lung disease specific to childhood associated with a metabolic disease; is a Rare brainstem or cerebellar disorder with ophthalmic involvement as a major feature
